Cell type: Macrophages, Skin
Species: Mus musculus
Database: singleCellBase
Subtypes: M1; Pro-tumorigenic M2 state; Tumor associated macrophages
Papers: Successful Anti-PD-1 Cancer Immunotherapy Requires T Cell-Dendritic Cell Crosstalk Involving the Cytokines IFN-g and IL-12 | MicroRNA-155 coordinates the immunological landscape within murine melanoma and correlates with immunity in Human cancers | A Subset of TREM2+ Dermal Macrophages Secretes Oncostatin M to Maintain Hair Follicle Stem Cell Quiescence and Inhibit Hair Growth | Regulatory T cells in skin are uniquely poised to suppress profibrotic immune responses | Treg cells promote the SREBP1-dependent metabolic fitness of tumor-promoting macrophages via repression of CD8+ T cell- derived interferon-gamma
Tissue: Skin

Markers, PMID 30552023 (1):
Csf1r

Markers, PMID 30721153 (2):
Adgre1 Itgam

Markers, PMID 30930146 (6):
- Il1b (interleukin 1 beta)
- Zfp120 (zinc finger protein 120)
- Ccr2 (C-C motif chemokine receptor 2)
- Cd68 (CD68 antigen)
- Csf1r (colony stimulating factor 1 receptor)
- F4

Markers, PMID 31492709 (1):
- Cd68 (CD68 antigen)

Markers, PMID 30721153 (5):
Itgam, Tgfb1, Chil3, Adgre2, Arg1

Markers, PMID 31350177 (2):
- Itgam (integrin alpha M)
- Adgre1 (adhesion G protein-coupled receptor E1)
